Organism: Homo sapiens
Source: miEAA, NPInter mature

microRNAs (1):
- hsa-miR-425-5p

microRNA set: CCDC144NL
